# FBXW7

Organism: Homo sapiens
Source: miEAA, NPInter precursor

microRNAs (2):
hsa-mir-206 hsa-mir-320a
